Gene set: PMC6581884-mmc1.docx-0-GATA1 GATA1
Species: Homo sapiens
Database: Enrichr library Rummagene transcription factors
Study: PMC6581884
Set type: gene sets mined from supplementary tables of open-access papers
Resource: https://rummagene.com/

Genes (35):
HMGA2, GATA3, GOPC, MED12, KDR, LCK, KIT, IKZF1, IDH1, MAP2K4, GOLGA5, IRF4, HMGA1, GNA11, LMO2, KDM6A, HNF1A, MDM2, GNAS, H3-3A, GNAQ, KRAS, IL2, H3-5, IDH2,
HRAS, KDM5C, IL7R, JAK2, MAF, MAML2, MDM4, MAFB, GPC3, JUN
